Gene set: MP_ENLARGED_CHEST
Species: Mus musculus
Database: MSigDB 2026.2.Mm, Mammalian Phenotype Ontology
Description: wider diameter, or distended chest cavity
Exact source: MP:0001267

Members (5):
Ccn3, Fbn1, Nf1, Nkx3-2, Sox11
